# Hypoplasia of the capital femoral epiphysis

Organism: Homo sapiens
Source: Human Phenotype Ontology gene annotations

Underdevelopment of the proximal epiphysis of the femur.

Genes with this phenotype in their diseases (18):
- ADAMTSL2 (ADAMTS like 2): geleophysic dysplasia 1 (OMIM:231050)
- CANT1 (calcium activated nucleotidase 1): multiple epiphyseal dysplasia 7 (OMIM:617719, 2/2)
- CDC6 (cell division cycle 6): Meier-Gorlin syndrome 5 (OMIM:613805, 1/1)
- CHST3 (carbohydrate sulfotransferase 3): spondyloepiphyseal dysplasia with congenital joint dislocations (OMIM:143095)
- COG1 (component of oligomeric golgi complex 1): COG1-congenital disorder of glycosylation (OMIM:611209, 1/2)
- COL2A1 (collagen type II alpha 1 chain): Platyspondylic dysplasia, Torrance type (ORPHA:85166, very frequent)
- COMP (cartilage oligomeric matrix protein): Pseudoachondroplasia (ORPHA:750, occasional)
- DYM (dymeclin): Dyggve-Melchior-Clausen disease (ORPHA:239, frequent)
- EXTL3 (exostosin like glycosyltransferase 3): immunoskeletal dysplasia with neurodevelopmental abnormalities (OMIM:617425, 5/5)
- GLB1 (galactosidase beta 1): mucopolysaccharidosis type 4B (OMIM:253010, 4/9)
- HS2ST1 (heparan sulfate 2-O-sulfotransferase 1): neurofacioskeletal syndrome with or without renal agenesis (OMIM:619194, 2/4)
- IFT140 (intraflagellar transport 140): short-rib thoracic dysplasia 9 with or without polydactyly (OMIM:266920)
- KIF22 (kinesin family member 22): spondyloepimetaphyseal dysplasia with multiple dislocations (OMIM:603546)
- MATN3 (matrilin 3): multiple epiphyseal dysplasia type 5 (OMIM:607078)
- PIK3C2A (phosphatidylinositol-4-phosphate 3-kinase catalytic subunit type 2 alpha): Oculoskeletodental syndrome (ORPHA:557003, occasional)
- PLOD3 (procollagen-lysine,2-oxoglutarate 5-dioxygenase 3): bone fragility with contractures, arterial rupture, and deafness (OMIM:612394, 1/1)
- SMARCAL1 (SNF2 related chromatin remodeling annealing helicase 1): Schimke immuno-osseous dysplasia (OMIM:242900)
- TRAPPC2 (trafficking protein particle complex subunit 2): spondyloepiphyseal dysplasia tarda, X-linked (OMIM:313400)

Identifier: HP:0003090
Synonyms: Small capital femoral epiphyses; Small femoral capital epiphyses; Small innermost thighbone end part; Small proximal femoral epiphyses; Underdevelopment of the innermost thighbone end part
Parent terms: is a Aplasia/Hypoplasia of the capital femoral epiphysis
